# D1 dopamine receptor binding (GO:0031748)

Organism: Rattus norvegicus
Source: miEAA, GO Annotations indirect mature

microRNAs (3):
- rno-miR-29a-3p
- rno-miR-29b-3p
- rno-miR-29c-3p
